Phenotype: normal protein localization to double-strand break site
Species: Schizosaccharomyces pombe
Database: PomBase single-locus phenotype annotations
Description: A cell phenotype observed in the vegetative growth phase of the life cycle in which the localization of a protein to a region of a chromosome at which a DNA double-strand break has occurred is normal (i.e. indistinguishable from wild type).
Identifier: FYPO:0002554
Synonyms: normal protein localisation to double-strand break site; normal protein localization to double-strand break site during vegetative growth; normal protein localization to DSB; normal protein localization to site of double-strand break; normal protein localization to site of DSB
Parent terms: is a normal protein localization during vegetative growth

Genes whose perturbation gives this phenotype (15):
- brc1 (BRCT domain protein Brc1): brc1delta (deletion, Epitope-tagged protein immunolocalization experiment data) PMID:20679485
- cds1 (replication checkpoint kinase cds1): cds1delta (deletion, microscopy) PMID:12930957
- chk1 (protein kinase Chk1): chk1delta (deletion, microscopy) PMID:12930957
- crb2 (DNA repair protein): crb2-S80A (amino_acid_mutation, Not assayed or wild type, microscopy) PMID:22792081; crb2(1-358)-LZ (fusion_or_chimera, Not assayed or wild type, microscopy) PMID:22792081; crb2-2AQ (amino_acid_mutation, Not assayed or wild type, microscopy) PMID:22792081; 3 more
- ctp1 (CtIP family endonuclease): ctp1delta (deletion, Chromatin immunoprecipitation experiment) PMID:17936710
- dbl1 (protein Dbl1): dbl1delta (deletion, microscopy) PMID:23628481; dbl1+ (wild_type, Overexpression, microscopy) PMID:23628481
- ddb1 (protein Ddb1): ddb1delta (deletion, Chromatin immunoprecipitation experiment) PMID:27098497
- mre11 (Mre11 nuclease): mre11delta (deletion, microscopy) PMID:12930957; mre11-H134S (amino_acid_mutation, Not assayed or wild type, Chromatin immunoprecipitation experiment) PMID:18854158
- nbs1 (Mre11 complex BRCT domain subunit Nbs1): nbs1-delta-FHA (partial_amino_acid_deletion, Knockdown, Chromatin immunoprecipitation experiment) PMID:19804755; nbs1delta (deletion, Western blot assay) PMID:19804755; nbs1delta (deletion, Chromatin immunoprecipitation experiment) PMID:29851556; 2 more
- pku80 (Ku domain protein Pku80): pku80delta (deletion, Chromatin immunoprecipitation experiment) PMID:21931565
- rad26 (ATR checkpoint kinase regulatory subunit Rad26): rad26delta (deletion, microscopy) PMID:12930957
- rad3 (ATR checkpoint kinase Rad3): rad3delta (deletion, microscopy) PMID:12930957
- rad50 (DNA repair protein Rad50): rad50delta (deletion, microscopy) PMID:12930957
- rad51 (RecA family recombinase RAD51): rad51delta (deletion, microscopy) PMID:12930957
- rad52 (DNA recombination mediator Rad52 (previously Rad22)): rad52delta (deletion, microscopy) PMID:12930957
